# rostral blood island

Organism: Danio rerio
Source: Alliance of Genome Resources curated wild-type expression
Aspect: zebrafish anatomy

Hematopoietic tissue derived from the cephalic mesoderm.  Predominantly produces myeloid cells.

Genes expressed here (28):
- cebpg (CCAAT enhancer binding protein gamma): (Pharyngula:Prim-15, RNA in situ) PMID:32494702
- spi1a (Spi-1 proto-oncogene a): (Pharyngula:Prim-25, RNA in situ) PMID:19131555
- lyz (lysozyme): (Pharyngula:Prim-5, RNA in situ) PMID:22733019; (Segmentation:26+ somites, RNA in situ) PMID:29634367; 1 more
- ptger2a (prostaglandin E receptor 2a (subtype EP2)): (Pharyngula:Prim-15, RNA in situ) PMID:34549801
- mpx (myeloid-specific peroxidase): (Pharyngula:Prim-15, RNA in situ) PMID:24956419; (Pharyngula:Prim-15, RNA in situ) PMID:23599728; 11 more
- mmp9 (matrix metallopeptidase 9): (Segmentation:26+ somites, RNA in situ) PMID:19139076; (Hatching:Long-pec, RNA in situ) PMID:22733019
- sox2ot (SOX2 overlapping transcript): (Pharyngula:Prim-5, RNA in situ) PMID:19767420
- klf17 (KLF transcription factor 17): (Segmentation:10-13 somites, RNA in situ) PMID:18243489
- lcp1 (lymphocyte cytosolic protein 1 (L-plastin)): (Hatching:Long-pec, RNA in situ) PMID:21784840; (Pharyngula:Prim-5, RNA in situ) PMID:16166372; 3 more
- csf1ra (colony stimulating factor 1 receptor, a): (Segmentation:26+ somites, RNA in situ) PMID:19139076; (Larval:Day 4, RNA in situ) PMID:19139076
- fancg (FA complementation group G): (Hatching:Long-pec, RNA in situ) PMID:19101574
- drl (draculin): (Segmentation:14-19 somites, RNA in situ) PMID:16457800
- spi1b (Spi-1 proto-oncogene b): (Pharyngula:Prim-15, RNA in situ) PMID:16888647; (Segmentation:10-13 somites, RNA in situ) PMID:18787069; 11 more
- brd2a (bromodomain containing 2a): (Pharyngula:Prim-5, RNA in situ) PMID:18402692
- irf8 (interferon regulatory factor 8): (Segmentation:14-19 somites, RT-PCR) PMID:21079149
- npsn (nephrosin): (Segmentation:20-25 somites, RNA in situ) PMID:28835569
- cebpa (CCAAT enhancer binding protein alpha): (Segmentation:14-19 somites, RNA in situ) PMID:29634367; (Segmentation:20-25 somites, RNA in situ) PMID:29634367; 1 more
- lmo2 (LIM domain only 2 (rhombotin-like 1)): (Segmentation:10-13 somites, RNA in situ) PMID:18243489
- tal1 (T-cell acute lymphocytic leukemia 1): (Segmentation:10-13 somites, RNA in situ) PMID:27260753; (Segmentation:10-13 somites, RNA in situ) PMID:18243489; 5 more
- runx1 (RUNX family transcription factor 1): (Segmentation:14-19 somites, RNA in situ) PMID:22493295
- mfap4.1 (microfibril associated protein 4, tandem duplicate 1): (Pharyngula:Prim-5, RNA in situ) PMID:33806930
- csf3r (colony stimulating factor 3 receptor): (Segmentation:26+ somites, RNA in situ) PMID:19139076; (Segmentation:5-9 somites, RNA in situ) PMID:19139076; 3 more
- tnfrsf1b (tumor necrosis factor receptor superfamily, member 1B): (Pharyngula:Prim-5, RNA in situ) PMID:24567948
- cebp1 (CCAAT/enhancer binding protein (C/EBP) 1): (Segmentation:26+ somites, RNA in situ) PMID:22493295
- fanci (FA complementation group I): (Hatching:Long-pec, RNA in situ) PMID:19101574
- sbno2b (strawberry notch homolog 2b): (Segmentation:14-19 somites, RNA in situ) PMID:20503374
- gata2a (GATA binding protein 2a): (Segmentation:10-13 somites, RNA in situ) PMID:18243489
- rac2 (Rac family small GTPase 2): (Pharyngula:Prim-5, RNA in situ) PMID:32198141

Identifier: ZFA:0005029
Synonyms: RBI
Parent terms: is a anatomical entity; is a portion of tissue; part of hematopoietic system
